# Zellweger Syndrome

Organism: Homo sapiens
Source: Comparative Toxicogenomics Database

Marker or mechanism genes (13):
- ABCD3 (ATP binding cassette subfamily D member 3): PMID 1301993
- HSD17B4 (hydroxysteroid 17-beta dehydrogenase 4): PMID 10343282
- PEX1 (peroxisomal biogenesis factor 1): PMID 10447258, 26319495, 9539740
- PEX10 (peroxisomal biogenesis factor 10): PMID 10862081, 26319495, 9683594, 9700193
- PEX12 (peroxisomal biogenesis factor 12): PMID 26319495, 9090384
- PEX13 (peroxisomal biogenesis factor 13): PMID 10332040, 19449432
- PEX14 (peroxisomal biogenesis factor 14): PMID 15146459, 18285423
- PEX16 (peroxisomal biogenesis factor 16): PMID 11890679
- PEX19 (peroxisomal biogenesis factor 19): PMID 10051604
- PEX2 (peroxisomal biogenesis factor 2): PMID 1546315
- PEX26 (peroxisomal biogenesis factor 26): PMID 12851857, 26319495
- PEX3 (peroxisomal biogenesis factor 3): PMID 10942428
- PEX6 (peroxisomal biogenesis factor 6): PMID 10408779, 8940266

Identifier: MESH:D015211
